Relations of Homo sapiens AARS1 in MSigDB transcription factor motif sets, through Pathway Commons

AARS1 has its expression controlled by SREBF1.